STK3
Homo sapiens, Harmonizome dataset NURSA Protein-Protein Interactions

serine/threonine kinase 3. This gene encodes a serine/threonine protein kinase activated by proapoptotic molecules indicating the encoded protein functions as a growth suppressor. Cleavage of the protein product by caspase removes the inhibitory C-terminal portion. The N-terminal portion is transported to the nucleus where it homodimerizes to form the active kinase which promotes the condensation of chromatin during apoptosis. Multiple transcript variants encoding different isoforms have been found for this gene. [provided by RefSeq, Jan 2012] (NCBI Entrez Gene Database, 6788)

Link: http://www.ncbi.nlm.nih.gov/gene/6788
Set type: interacting protein
Association: protein-protein associations by co-occurrence of proteins in complexes recovered using IP-MS
Measurement: protein complex by immuno-precipitation followed by mass spectrometry

Genes (2):
- STK4 (serine/threonine kinase 4)
- HPS6 (HPS6 biogenesis of lysosomal organelles complex 2 subunit 3)
